renal connecting tubule of maturing nephron
Mus musculus, Alliance of Genome Resources curated wild-type expression

Identifier: EMAPA:31516
Parent terms: part of renal connecting tubule; part of cortical renal tubule of maturing nephron group
Aspect: anatomical structure

Genes expressed here (8):
- Emx2 (empty spiracles homeobox 2): (TS23, RNA in situ)
- Foxi1 (forkhead box I1): (TS23, RNA in situ)
- Hnf1b (HNF1 homeobox B): (TS23, RNA in situ)
- Hoxa10 (homeobox A10): (TS23, RNA in situ)
- Myo15b (myosin XVB): (TS23, RNA in situ)
- S100g (S100 calcium binding protein G): (TS23, RNA in situ); (TS27, RNA in situ)
- Tfap2b (transcription factor AP-2 beta): (TS23, RNA in situ)
- Wfdc2 (WAP four-disulfide core domain 2): (TS23, RNA in situ)
